Organism: Homo sapiens
Source: ChEA3 tissue library, urinary
Content: genes co-expressed with the factor in samples of this tissue

Co-expressed genes (300):
SPATA1 RPS3AP12 TSGA10 TAF9BP1 B3GALNT1P1 RPSAP21 GCC2 BCAS2P2 SNRPGP9 RP4-728D4.3 AC006994.1 AC007256.5 AOX3P VPS26BP1 EIF2S2P2 RP11-775J23.2 RPL7P14 RP11-83A24.1 AC069063.2 RP11-296O14.2 RPL23AP17 RPL5P4 RP11-588L15.1 AC019070.1 AC006335.11
RP11-312B8.2 NDUFAF4P4 AC018463.4 AC007016.3 VPS26AP1 MED28P3 YBX1P3 SETP10 ATP1B1P1 RP4-631H13.6 MMAA GPR52 AC097721.1 PNPT1P1 RPL17P17 RPL7AP15 RPL21P32 RP11-52I18.1 RP11-315D13.1 RPL7L1P9 GAPDHP39 NME9 HNRNPDLP2 RP11-216N14.7 PPARGC1A
GOLGA4 AL356289.1 AC023271.1 RP11-386I14.3 RPL12P20 TPM3P7 LDHAL6EP PTTG2 HMGB1P3 RP11-430L17.1 RP11-365D23.4 NSRP1P1 RP11-568G11.4 AC140076.1 AC074367.1 HSPE1P19 RPL23AP36 GAPDHP27 SLC2A3P2 RP11-50D9.4 TMED11P PPP1R8P1 GAPDHP33 UBE2V1P2 RP4-635A23.4
TMPRSS11CP RP11-641C17.3 RAD51AP1P1 MTAPP2 MTND4P23 DNM3 HSPE1P13 MTND5P25 HNRNPA1P3 NLRP11 RP11-182I10.1 RP11-301G23.1 EEF1B2P8 RP11-384A12.1 RGPD3 RP11-739N20.3 TBC1D19 NDUFB4P1 PRDX3P4 RP11-330C7.3 RP11-624D20.1 RP11-334A14.2 RPL23AP32 PTPN2P1 RP11-551G24.2
RP11-311B14.1 SLC8A1 FCF1P7 NPM1P29 MTND2P14 RP11-272L13.4 RPL21P23 RPS12P5 FMO6P RP11-529H22.1 AC068724.1 MTATP8P1 RP11-641C17.4 RP13-1056D16.2 C3orf49 HMGB3P9 TAFA1 CBX5P1 RP1-308E4.1 RP11-231E6.3 HSPA8P19 MOGAT1 MTND5P16 CCDC148 TXNP6
BANF1P4 CATSPERT DNAH7 NPM1P41 ZBTB8OSP1 RP11-341N2.5 GAPDHP49 RP11-157F20.1 FAM177B ANAPC10P1 RP11-512F24.1 MTATP6P22 AC012065.5 MTND3P10 MTND2P23 HMGN1P8 PABPC1P7 RPSAP16 RP11-255E6.5 RP11-420J11.1 RPL31P20 RP11-592P9.3 RP11-453E17.4 RP11-211A18.2 RP11-320P11.1
RP11-478C1.8 KANSL1L RP11-275F13.3 RP11-731J8.1 ROCK2 MTCO1P46 RP11-362F19.2 RP11-163G10.2 MTND1P16 RP11-84O12.3 RP11-641C17.2 LHCGR GDI2P2 RP4-700A9.1 SLC38A11 MTND1P34 RNFT1P2 ENPP7P10 FAM204BP USP53 LYG2 RP11-142L1.3 TSPYL6 EEF1B2P7 RP11-537I16.2
RP11-203F10.6 RP11-475E11.2 RPL7P17 AGGF1P10 RP4-809F4.1 RP11-378J18.6 GOLGB1 PLSCR2 RP11-392O18.2 RP11-102M11.1 GMCL1P2 MICOS10P4 CD1E AC108868.3 GTF2A1L COPS8P2 MAB21L2 CIMIP6 SERBP1P5 HNRNPA1P66 PDC HNRNPA1P68 FLACC1 PHB1P12 AC005042.2
RUFY3 AC104058.1 RPL7L1P1 TEDDM1 HTR5BP MTND4P11 AC104304.4 EDDM3CP DHFR2 DUTP1 EIF2S2P5 RP4-635A23.3 SPMIP2 LAMTOR5P1 AC024067.1 ATP6V0E1P2 AGGF1P3 RPL23AP30 SCB-64M4.1 ACKR4 NDUFAF4P3 RP11-225N10.3 NBPF2P RP11-359I18.1 GAPDHP32
AC008280.1 TSEN15P2 HIGD1AP14 RPL7L1P13 AC004980.9 RP11-206F17.2 AC079807.3 NFIA HYCC2 RP11-272L13.2 AC006994.3 RGPD4 TRIM42 RP1-190J20.2 ALMS1P1 RP11-420C9.1 RPL23AP18 RP11-55C6.1 RP11-360D2.2 RP11-341G5.2 STPG2 RP11-688H10.1 NAP1L4P1 RP4-591B8.2 MTATP6P13
SETP12 CTB-179I1.3 RMDN2 FNIP2 AURKAP1 RP11-382D8.3 RP11-293K19.1 HINT2P1 PLCZ1 DNAJB14 RP4-800M22.2 MAPRE1P3 AC008074.5 ARPC3P2 CTBP2P8 ESRRG AC009302.2 RP11-513D4.1 ATP1B1 BTLA EEF1A1P32 RP11-429P3.2 RP11-427P5.2 HSD3BP3 DPRXP1
RP11-537E18.1 SGO1P1 RPS26P21 TBCAP3 RP5-837O21.2 RP11-488L18.6 MRPL57P3 MTND4P16 NPM1P39 RP11-629F19.1 PA2G4P4 MTND4LP14 HMGB3P14 RAB6C RP11-568K15.2 API5P2 CIR1P2 RPL23AP40 RPL6P2 CPO PDCL3P6 RP1-206D15.5 MORF4L1P1 AKR7L RP11-173A6.2

Transcription factor: ZBTB20 (zinc finger and BTB domain containing 20)
